Organism: Mus musculus
Source: miEAA, GO Annotations indirect mature

microRNAs (3):
- mmu-miR-216a-5p
- mmu-miR-290a-5p
- mmu-miR-292a-5p

microRNA set: positive regulation of ATF6-mediated unfolded protein response (GO:1903893)
